# tetrahydrofolate metabolic process

Organism: Rattus norvegicus
Source: Gene Ontology annotations
Aspect: biological process
Evidence codes: IBA biological aspect of ancestor; IEA electronic annotation; IMP mutant phenotype; ISO sequence orthology; ISS sequence or structural similarity

The chemical reactions and pathways involving tetrahydrofolate, 5,6,7,8-tetrahydrofolic acid, a folate derivative bearing additional hydrogens on the pterin group.

Genes annotated directly (7):
- Dhfr (dihydrofolate reductase): involved in, ISS; ISO
- Mthfd1l (methylenetetrahydrofolate dehydrogenase (NADP+ dependent) 1-like): involved in, IEA
- Mthfd2 (methylenetetrahydrofolate dehydrogenase (NADP+ dependent) 2, methenyltetrahydrofolate cyclohydrolase): involved in, IEA; ISO
- Mthfs (methenyltetrahydrofolate synthetase): involved in, ISO
- Mtr (5-methyltetrahydrofolate-homocysteine methyltransferase): involved in, IMP PMID:21121936; IBA
- Shmt1 (serine hydroxymethyltransferase 1): involved in, ISO
- Shmt2 (serine hydroxymethyltransferase 2): involved in, ISO

Further genes annotated to more specific terms (14):
Aasdhppt Folr1 Mthfd1-ps1 Aldh1l1 Slc46a1 Dmgdh Atic Mthfr Gch1 Tyms Sardh Mthfd2l Mthfd1 Aldh1l2

Identifier: GO:0046653
Synonyms: tetrahydrofolate metabolism
Parent terms: is a folic acid-containing compound metabolic process
Child terms with annotated genes: 10-formyltetrahydrofolate metabolic process (4); tetrahydrofolate biosynthetic process (18)
